# Anaplastic ganglioglioma

Organism: Homo sapiens
Source: Enrichr library Rare Diseases AutoRIF Gene Lists
Set type: genes associated with a disease
Resource: https://amp.pharm.mssm.edu/geneshot/

Genes (42):
- ALK (ALK receptor tyrosine kinase)
- ATRX (ATRX chromatin remodeler)
- BAX (BCL2 associated X, apoptosis regulator)
- BPI (bactericidal permeability increasing protein)
- BRAF (B-Raf proto-oncogene, serine/threonine kinase)
- CASP3 (caspase 3)
- CASP9 (caspase 9)
- CD34 (CD34 molecule)
- CDK4 (cyclin dependent kinase 4)
- CDKN2A (cyclin dependent kinase inhibitor 2A)
- CIC (capicua transcriptional repressor)
- DCX (doublecortin)
- DMBT1 (deleted in malignant brain tumors 1)
- EFS (embryonal Fyn-associated substrate)
- EHMT1 (euchromatic histone lysine methyltransferase 1)
- EPCAM (epithelial cell adhesion molecule)
- GFAP (glial fibrillary acidic protein)
- H3-3A (H3.3 histone A)
- HIF1A (hypoxia inducible factor 1 subunit alpha)
- IDH1 (isocitrate dehydrogenase (NADP(+)) 1)
- KIAA1549 (KIAA1549)
- MAP2 (microtubule associated protein 2)
- MGMT (O-6-methylguanine-DNA methyltransferase)
- MIB1 (MIB E3 ubiquitin protein ligase 1)
- MKI67 (marker of proliferation Ki-67)
- MTOR (mechanistic target of rapamycin kinase)
- NECTIN1 (nectin cell adhesion molecule 1)
- NES (nestin)
- NSF (N-ethylmaleimide sensitive factor, vesicle fusing ATPase)
- OLIG2 (oligodendrocyte transcription factor 2)
- PDGFRB (platelet derived growth factor receptor beta)
- PGP (phosphoglycolate phosphatase)
- PTEN (phosphatase and tensin homolog)
- ROS1 (ROS proto-oncogene 1, receptor tyrosine kinase)
- SHH (sonic hedgehog signaling molecule)
- SNCA (synuclein alpha)
- SRI (sorcin)
- STAT3 (signal transducer and activator of transcription 3)
- TNF (tumor necrosis factor)
- TP53 (tumor protein p53)
- TRAF2 (TNF receptor associated factor 2)
- TSC2 (TSC complex subunit 2)
